KCNJ5
Homo sapiens, Enrichr library BioPlex 2017

Set type: proteins that physically interact with the named protein or belong to its complex
Resource: http://bioplex.hms.harvard.edu/

Genes (13):
- ATG7 (autophagy related 7)
- ERI3 (ERI1 exoribonuclease family member 3)
- GNB1L (G protein subunit beta 1 like)
- GNB2 (G protein subunit beta 2)
- GNB4 (G protein subunit beta 4)
- KCNJ3 (potassium inwardly rectifying channel subfamily J member 3)
- LANCL2 (LanC like glutathione S-transferase 2)
- LONRF1 (LON peptidase N-terminal domain and ring finger 1)
- MTMR6 (myotubularin related protein 6)
- NUP35 (nucleoporin 35)
- PKP4 (plakophilin 4)
- PLCG1 (phospholipase C gamma 1)
- WDR45B (WD repeat domain 45B)
